microRNA set: positive regulation of intracellular cholesterol transport (GO:0032385)
Species: Homo sapiens
Database: miEAA, GO Annotations indirect mature

microRNAs (14):
- hsa-miR-1260b
- hsa-miR-192-3p
- hsa-miR-26b-5p
- hsa-miR-30a-3p
- hsa-miR-30d-3p
- hsa-miR-30e-3p
- hsa-miR-4703-3p
- hsa-miR-4733-5p
- hsa-miR-4762-5p
- hsa-miR-4776-3p
- hsa-miR-511-3p
- hsa-miR-622
- hsa-miR-662
- hsa-miR-769-5p
